GO Molecular Function Annotations 2023
Organism: Homo sapiens
Source: Harmonizome
curated annotations of genes with molecular functions

PRIM2 (DNA/RNA hybrid binding)
HYAL2 (receptor signaling protein tyrosine kinase inhibitor activity; Stops, prevents or reduces the activity of a receptor signaling protein tyrosine kinase. (Gene Ontology, GO_0030294))
CLCF1, CNTF, CRLF1, IL6ST, LIFR, OSMR (ciliary neurotrophic factor receptor binding; Interacting selectively and non-covalently with the ciliary neurotrophic factor receptor. (Gene Ontology, GO_0005127))
ALK, CCL5, ALKAL1, ALKAL2, LTK (receptor signaling protein tyrosine kinase activator activity; Increases the activity of a receptor signaling protein tyrosine kinase. (Gene Ontology, GO_0030298))
ERBB2, RRN3, RRN3P2, SPTY2D1 (RNA polymerase I core binding; Interacting selectively and non-covalently with RNA polymerase I core enzyme, a multisubunit eukaryotic nuclear RNA polymerase typically composed of seventeen subunits. (Gene Ontology, GO_0001042))
KITLG, SH2B3, SPRED1, SPRED2 (stem cell factor receptor binding; Interacting selectively and non-covalently with the stem cell factor receptor (SCFR), a type III transmembrane kinase receptor. (Gene Ontology, GO_0005173))
TGFB1, TGFB2, TGFB3 (type III transforming growth factor beta receptor binding; Interacting selectively and non-covalently with a type III transforming growth factor beta receptor. (Gene Ontology, GO_0034714))
VEGFD, VEGFC (vascular endothelial growth factor receptor 3 binding; Interacting selectively and non-covalently with vascular endothelial growth factor receptor 3. (Gene Ontology, GO_0043185))
GRK1, GRK2, GRK3, GRK4, GRK6, GRK7 (G protein-coupled receptor kinase activity; Catalysis of the reaction: ATP + G-protein coupled receptor = ADP + G-protein coupled receptor phosphate. (Gene Ontology, GO_0004703))
PCNA, POLG2, TEFM (DNA polymerase processivity factor activity; An enzyme regulator activity that increases the processivity of polymerization by DNA polymerase, by allowing the polymerase to move rapidly along DNA while remaining topologically bound to it. (Gene Ontology, GO_0030337))
PEX19, PEX5 (peroxisome membrane targeting sequence binding; Interacting selectively and non-covalently with a peroxisomal membrane targeting sequence, any of several sequences of amino acids within a protein that can act as a signal for the localization of the protein into the peroxisome membrane. (Gene Ontology, GO_0033328))
MAF1 (RNA polymerase III core binding; Interacting selectively and non-covalently with RNA polymerase III core enzyme, a multisubunit eukaryotic nuclear RNA polymerase typically composed of seventeen subunits. (Gene Ontology, GO_0000994))
VEGFA, VEGFB (vascular endothelial growth factor receptor 1 binding; Interacting selectively and non-covalently with vascular endothelial growth factor receptor 1. (Gene Ontology, GO_0043183))
LILRB4 (transmembrane receptor protein tyrosine kinase inhibitor activity)
FGF17, FGF18, FGF23, FGF8, NPTN (type 1 fibroblast growth factor receptor binding; Interacting selectively and non-covalently with the type 1 fibroblast growth factor receptor (FGFR1). (Gene Ontology, GO_0005105))
KDELR1, KDELR2, KDELR3 (KDEL sequence binding; Interacting selectively and non-covalently with a KDEL sequence, the C terminus tetrapeptide sequence Lys-Asp-Glu-Leu found in proteins that are to be retained in the endoplasmic reticulum. (Gene Ontology, GO_0005046))
APEX1, EXO1, FEN1, RNASEH1, RNASEH2A (RNA-DNA hybrid ribonuclease activity; Catalysis of the endonucleolytic cleavage of RNA in RNA-DNA hybrids to 5'-phosphomonoesters. (Gene Ontology, GO_0004523))
LIF (leukemia inhibitory factor receptor binding; Interacting selectively and non-covalently with the leukemia inhibitory factor receptor. (Gene Ontology, GO_0005146))
TERT (RNA-dependent RNA polymerase activity; Catalysis of the reaction: nucleoside triphosphate + RNA(n) = diphosphate + RNA(n+1); uses an RNA template. (Gene Ontology, GO_0003968))
TRNT1 (RNA polymerase activity; Catalysis of the reaction: nucleoside triphosphate + RNA(n) = diphosphate + RNA(n+1); the synthesis of RNA from ribonucleotide triphosphates in the presence of a nucleic acid template. (Gene Ontology, GO_0034062))
DKC1, PTEN, PTGES3, TERF1, TERF2, TERT (RNA-directed DNA polymerase activity; Catalysis of the reaction: deoxynucleoside triphosphate + DNA(n) = diphosphate + DNA(n+1). Catalyzes RNA-template-directed extension of the 3'- end of a DNA strand by one deoxynucleotide at a time. (Gene Ontology, GO_0003964))
DHX9 (3'-5' DNA/RNA helicase activity)
FGF10, FGF17, FGF18, FGF7, FGF8 (type 2 fibroblast growth factor receptor binding; Interacting selectively and non-covalently with the type 2 fibroblast growth factor receptor (FGFR2). (Gene Ontology, GO_0005111))
DDR1, DDR2 (protein tyrosine kinase collagen receptor activity; Combining with collagen and transmitting the signal from one side of the membrane to the other to initiate a change in cell activity by catalysis of the reaction: ATP + a protein-L-tyrosine = ADP + a protein-L-tyrosine phosphate. (Gene Ontology, GO_0038062))
CTCF, CTCFL, REPIN1, ZFX, ZNF276 (chromatin insulator sequence binding; Interacting selectively and non-covalently and stoichiometrically with a chromatin insulator sequence, a DNA sequence that prevents enhancer-mediated activation or repression of transcription. (Gene Ontology, GO_0043035))
HSF1, HSF2, ZNF350 (RNA polymerase II intronic transcription regulatory region sequence-specific DNA binding; Interacting selectively and non-covalently with an RNA polymerase II intronic DNA sequence that regulates the transcription of the transcript it is contained within. (Gene Ontology, GO_0001162))
GRHL2, HSF1, HSF2, NKX2-1, ZNF350 (intronic transcription regulatory region sequence-specific DNA binding; Interacting selectively and non-covalently with an intronic DNA sequence that regulates the transcription of the transcript it is contained within. (Gene Ontology, GO_0001161))
DHX9 (regulatory region RNA binding)
WNT5A (receptor tyrosine kinase-like orphan receptor binding; Interacting selectively and non-covalently with the receptor tyrosine kinase-like orphan receptor (Ror). (Gene Ontology, GO_0005115))
CDC42EP3 (cytoskeletal regulatory protein binding; Interacting selectively and non-covalently with any protein involved in modulating the reorganization of the cytoskeleton. (Gene Ontology, GO_0005519))
